Organism: Danio rerio
Source: FishEnrichr library GO Biological Process GeneRIF
Set type: genes linked to the term through PubMed papers that mention both

Genes (10):
fn1b eps15l1a scube1 agtpbp1 pax7a svep1 egfra irf6 pax7b igf1

Gene set: epidermal cell differentiation (GO:0009913)
